# D-aspartate oxidase activity (GO:0008445)

Organism: Homo sapiens
Source: miEAA, GO Annotations indirect mature

microRNAs (5):
hsa-miR-1250-3p, hsa-miR-153-5p, hsa-miR-4764-3p, hsa-miR-5701, hsa-miR-6750-3p
